# autosomal dominant nonsyndromic deafness 83

Organism: Caenorhabditis elegans
Source: Alliance of Genome Resources disease annotations
Evidence codes: IEA electronic annotation

An autosomal dominant nonsyndromic deafness that has material basis in heterozygous mutation in the MAP1B gene on chromosome 5q13.

Associated genes (2):
- maph-1.2 (Microtubule-associated protein futsch): implicated via orthology, IEA based on MAP1B (Hsa)
- maph-1.1 (Microtubule-associated protein homolog maph-1.1): implicated via orthology, IEA based on MAP1B (Hsa), Map1b (Mmu)

Identifier: DOID:0070609
Synonyms: DEAFNESS, AUTOSOMAL DOMINANT 83; DFNA83; HEARING LOSS, AUTOSOMAL DOMINANT 83
Parent terms: is a autosomal dominant nonsyndromic deafness
